PD005606
Homo sapiens, Probes & Drugs

Targets (15):
- CA5B (carbonic anhydrase 5B): biochemical pActivity 7.52
- MTCA2: biochemical pActivity 4.34
- MTCA1: biochemical pActivity 5.13
- CA15: biochemical pActivity 7.22
- CA5A (carbonic anhydrase 5A): biochemical pActivity 7.37
- CAN2: biochemical pActivity 6.42
- CA1 (carbonic anhydrase 1): biochemical pActivity 6.16
- CA2 (carbonic anhydrase 2): biochemical pActivity 7.92
- CYNT: biochemical pActivity 7.03
- CA9 (carbonic anhydrase 9): biochemical pActivity 7.52
- CA3 (carbonic anhydrase 3): biochemical pActivity 4.84
- CA12 (carbonic anhydrase 12): biochemical pActivity 7.44
- CA7 (carbonic anhydrase 7): biochemical pActivity 8.27
- NCE103: biochemical pActivity 5.89
- CA6 (carbonic anhydrase 6): biochemical pActivity 6.94
